Organism: Homo sapiens
Source: Enrichr library GO Biological Process 2026
Set type: genes annotated to a Gene Ontology biological process
Resource: http://www.geneontology.org/

Genes (16):
ABCA12, ABCA13, ABCA2, ABCB1, ABCB4, CERT1, CLN3, CPTP, GLTP, GLTPD2, OSBP, PLEKHA8, PLTP, PSAP, SGPP1, VAPA

Set: Ceramide Transport (GO:0035627)
